GO term: arachidonate 5-lipoxygenase activity
Species: Rattus norvegicus
Database: Gene Ontology annotations
Description: Catalysis of the reaction: (5Z,8Z,11Z,14Z)-eicosatetraenoate + O2 = H2O + leukotriene A4.
Identifier: GO:0004051
Parent terms: is a oxidoreductase activity, acting on single donors with incorporation of molecular oxygen, incorporation of two atoms of oxygen
Aspect: molecular function
Evidence codes: IBA biological aspect of ancestor; IDA direct assay; IEA electronic annotation; ISO sequence orthology; ISS sequence or structural similarity

Genes annotated directly (2):
- Alox5 (arachidonate 5-lipoxygenase): enables, IEA; ISS; IBA; ISO
- Alox5ap (arachidonate 5-lipoxygenase activating protein): contributes to, IDA PMID:2300173
